cytotoxic T-lymphocyte
Mus musculus, TISSUES (Jensen lab), knowledge channel; confidence from 1 to 5

Subset of T-lymphocytes (mostly CD8+) responsible for lysing target cells and for killing virus-infected cells.

Identifier: BTO:0000289
Parent terms: is a T-lymphocyte
Aspect: BrendaTissueOBO

Genes annotated directly (3):
- Fgl2 (fibrinogen-like protein 2): confidence 4, UniProtKB-RC
- Gzme (granzyme E): confidence 4, UniProtKB-RC
- Gzmf (granzyme F): confidence 4, UniProtKB-RC
